# adenosine deaminase deficiency

Organism: Caenorhabditis elegans
Source: Alliance of Genome Resources disease annotations
Evidence codes: IEA electronic annotation

A severe combined immunodeficiency that is caused by a defective enzyme, adenosine deaminase (ADA), necessary for the breakdown of purines. Lack of ADA causes accumulation of dATP.

Associated genes (1):
- adah-1 (adenosine deaminase): implicated via orthology, IEA based on ADA (Hsa), Ada (Mmu)

Identifier: DOID:5810
Synonyms: ADA; ADA deficiency; ADA-SCID; adenosine deaminase deficient severe combined immunodeficiency; adenosine deaminase-deficient severe combined immunodeficiency disease; agammaglobulinemia, Swiss type
Parent terms: is a agammaglobulinemia; is a severe combined immunodeficiency; is a purine-pyrimidine metabolic disorder
